# Leukemia lymphocytic chronic b-cell

Organism: Homo sapiens
Source: miEAA, MNDR precursor

microRNAs (69):
- hsa-mir-148a
- hsa-mir-181a-2
- hsa-mir-196b
- hsa-mir-17
- hsa-mir-29a
- hsa-mir-511
- hsa-mir-1247
- hsa-mir-122
- hsa-mir-130a
- hsa-mir-146b
- hsa-mir-9-1
- hsa-mir-600
- hsa-mir-223
- hsa-mir-21
- hsa-mir-589
- hsa-mir-324
- hsa-mir-18a
- hsa-mir-654
- hsa-mir-662
- hsa-mir-181c
- hsa-mir-155
- hsa-mir-181b-2
- hsa-mir-150
- hsa-mir-92a-1
- hsa-mir-545
- hsa-mir-186
- hsa-mir-640
- hsa-mir-15b
- hsa-mir-1287
- hsa-mir-935
- hsa-mir-27b
- hsa-mir-107
- hsa-mir-484
- hsa-mir-20a
- hsa-mir-146a
- hsa-mir-187
- hsa-mir-19a
- hsa-mir-16-2
- hsa-mir-342
- hsa-mir-19b-1
- hsa-mir-1236
- hsa-mir-769
- hsa-mir-221
- hsa-mir-611
- hsa-mir-635
- hsa-mir-195
- hsa-mir-582
- hsa-mir-206
- hsa-mir-29b-1
- hsa-mir-34c
- hsa-mir-29c
- hsa-mir-29b-2
- hsa-mir-106b
- hsa-mir-125b-1
- hsa-mir-22
- hsa-mir-143
- hsa-mir-125b-2
- hsa-mir-181b-1
- hsa-mir-34b
- hsa-mir-660
- hsa-mir-641
- hsa-mir-222
- hsa-mir-627
- hsa-mir-15a
- hsa-mir-1180
- hsa-mir-16-1
- hsa-mir-151a
- hsa-mir-34a
- hsa-mir-619
